# ubiquitin-like protein ligase activity

Organism: Arabidopsis thaliana
Source: Gene Ontology annotations
Aspect: molecular function
Further genes annotated only to more specific terms: 490
Evidence codes: IDA direct assay

Catalysis of the transfer of a ubiquitin-like protein (ULP) to a substrate protein via the reaction X-ULP + S = X + S-ULP, where X is either an E2 or E3 enzyme, the X-ULP linkage is a thioester bond, and the S-ULP linkage is an isopeptide bond between the C-terminal glycine of ULP and the epsilon-amino group of lysine residues in the substrate.

Genes annotated directly (4):
- AT2G35330 (RING/U-box superfamily protein): enables, IDA PMID:31436880
- MBR2 (RING/U-box superfamily protein): enables, IDA PMID:39629967
- ATL5: enables, IDA PMID:37337822
- AT4G17410 (DWNN domain, a CCHC-type zinc finger): enables, IDA PMID:27676073

Identifier: GO:0061659
Synonyms: small conjugating protein ligase activity
Parent terms: is a ubiquitin-like protein transferase activity
Child terms with annotated genes: Atg8-family ligase activity (5); ubiquitin protein ligase activity (483); SUMO ligase activity (4); UFM1 ligase activity (1)
